Transcription factor: NR1D2 (nuclear receptor subfamily 1 group D member 2)
Species: Homo sapiens
Database: ChEA3 tissue library, prostate
Content: genes co-expressed with the factor in samples of this tissue

Co-expressed genes (300):
SP3, PREPL, JMY, RYBP, ZNF654, ZBTB21, LYSMD3, CAPN7, KLHL24, EPC2, CGGBP1, SERINC1, FNIP1, ZNF148, PUM2, PJA2, PANK3, ATF2, PRKD3, TRAK2, NR3C2, SPAST, SMAD5, SLC30A9, MAP3K2,
ZNF24, CCDC93, LMBRD2, MIER3, RAB33B, ARFIP1, MFSD6, UBTD2, DCUN1D1, BLTP3B, MTX3, ZC2HC1A, METTL14, UBXN7, STRN, FAM13B, SLC49A4, TNKS, MOB1B, RB1CC1, MATR3, CPEB4, RAB5A, ZNF510, GPBP1,
HBP1, APPL1, CHIC1, MARCHF6, FMR1, FYTTD1, ZBTB41, STAM2, FAM168B, SPIN1, BCL2L11, RCHY1, PRKAR1A, FAM199X, TRIM23, PIK3CA, KIDINS220, SHOC2, FCHO2, FXR1, LANCL1, SNX30, RPE, ARB2A, C5orf24,
C9orf72, SIRT1, LNPK, SLC25A46, ARL6, UBP1, TOP2B, GNPDA2, RMND5A, ZNF41, ARL8B, PELI2, DCUN1D4, FAM76B, CHM, RIMOC1, PRKAA1, ZNF260, AP1AR, CTDSPL2, RBM27, PGGT1B, SPOPL, CNST, TMEM106B,
TRAPPC11, PEX13, MSL2, LATS1, CREB1, WDR5B, KIAA1143, PPP4R3B, ACAP2, TCAIM, SOCS6, ATF6, SCARB2, WDR48, STK38L, VPS37A, CRYBG3, ARRDC3, TAPT1, DCTN4, NEK7, JAK2, PNPLA8, TBC1D9, TSLIG2,
ZNF197, UBR3, ZNF354C, IGIP, EPM2AIP1, ZNF12, SCYL2, ATP11B, REST, CRBN, TMED7, WDFY1, FEM1B, FBXL3, ZBTB26, NXT2, TENT2, CYLD, RRAGD, TMEM263, HNRNPH2, G3BP2, KLHL28, CCNT2, RRM2B,
CHMP2B, MICU3, WASHC4, CDC40, RAB8B, ZNF254, KLHL9, DNAJB14, ELMOD2, PDCD6IP, TMEM167A, NEK4, ZNF134, CLCN3, ZNF441, ZFYVE16, RBAK, ZNF680, ATP11C, BMPR2, BNIP3L, FEM1C, TBC1D5, ZNF217, CSNK1G3,
ALS2, USP46, UBXN2B, MED13, TBC1D23, ANKRD28, ZNF184, ATPSCKMT, CDC50A, LZTFL1, NSUN3, USP37, SEPSECS, SOCS5, ITGAV, PPP1CB, THAP9, GAB1, DENND11, TTC33, TMEM170B, PTPN4, ADAM10, RAPGEF6, LPIN2,
RNF38, THUMPD3, RNF141, SMIM15, FZD3, KLF11, RP2, SF3B1, PCMTD1, CUL4B, ALCAM, ZNF518B, PPIL4, RLIM, WASL, MKRN2, TBCEL, NDFIP1, MAP3K1, GNA13, MOB4, FBXL4, ETNK1, MAP4K3, ARMCX3,
ZNF800, ZNF627, KLHL15, AZI2, RMP64, WDR26, PBRM1, CMTM6, CANX, EIF4E3, SESN3, ZNF770, MED23, ICE1, ZBTB11, SLC5A3, RAB22A, AFF4, PRRC1, SACM1L, COQ10B, TRAPPC6B, USP45, STT3B, TBC1D15,
SESTD1, CDC42SE2, JADE3, LAMTOR3, APPBP2, MSH3, CAB39, ZNF28, UBA5, FNBP1L, CCDC50, ZFP62, CCNG2, ETFDH, BBS7, PCNP, YTHDC2, PTAR1, SP4, USP9X, XRN1, RAB21, ZNF112, FBXO3, DCAF17,
ETAA1, CMTR2, AUH, VPS8, ARL5A, ZNF736, SNX18, OCLN, SENP7, GXYLT1, PPM1A, SMARCAD1, GOLPH3L, CDC37L1, SLC35A5, ANKRA2, TRAPPC8, POLK, TRAPPC13, ZNF658, DYNC1LI1, ZNF678, UBA3, ZNF776, OGA
